# iron import into cell

Organism: Homo sapiens
Source: miEAA, miRPathDB GO Biological process mature

microRNAs (2):
hsa-miR-101-3p, hsa-miR-582-5p
